# infantile onset multisystem autoimmune disease 4

Organism: Xenopus tropicalis
Source: Alliance of Genome Resources disease annotations
Evidence codes: IEA electronic annotation

An infantile onset multisystem autoimmune disease characterized by onset of various autoimmune diseases in early childhood that has material basis in homozygous mutation in the PDCD1 gene on chromosome 2q37.

Associated genes (1):
- pdcd1 (programmed cell death 1): implicated via orthology, IEA based on PDCD1 (Hsa)

Identifier: DOID:0061163
Synonyms: AIMTBS; autoimmune disease with susceptibility to mycobacterium tuberculosis
Parent terms: is a autosomal recessive disease; is a infantile onset multisystem autoimmune disease; is a tuberculosis
